telangiectasis
Rattus norvegicus, Rat Genome Database disease ontology annotations

Permanent dilation of preexisting blood vessels (CAPILLARIES; ARTERIOLES; VENULES) creating small focal red lesions, most commonly in the skin or mucous membranes. It is characterized by the prominence of skin blood vessels, such as vascular spiders.

Identifier: DOID:1272
Synonyms: spider vein; spider veins; Telangiectases; telangiectasia; telangiectasias
Parent terms: is a peripheral vascular disease
Child terms with annotated genes: CREST syndrome (2); hypotrichosis-lymphedema-telangiectasia syndrome (1); hereditary hemorrhagic telangiectasia (9); ataxia telangiectasia (16); retinal telangiectasia (11); Pulmonary Arterial Hypertension, Hereditary Hemorrhagic Telangiectasia-Related (97); Megalencephaly-Capillary Malformation-Polymicrogyria Syndrome (3); Cutaneous Telangiectasia and Cancer Syndrome, Familial (1); Reynolds Syndrome (1); TIMES Syndrome (1)
Evidence codes: ISO sequence orthology

Genes annotated directly (9):
- Acvrl1 (activin A receptor like type 1): ISO from ClinVar PMID:12700602
- Atm (ATM serine/threonine kinase): ISO from ClinVar PMID:10330348
- Eng (endoglin): ISO from ClinVar PMID:15879500
- Ext1 (exostosin glycosyltransferase 1): ISO from ClinVar PMID:10713884
- Fas (Fas cell surface death receptor): ISO from ClinVar PMID:25741868
- Fermt1 (FERM domain containing kindlin 1): ISO PMID:12668616
- Hrh1 (histamine receptor H 1): ISO from CTD PMID:32061592
- Lama2 (laminin subunit alpha 2): ISO from ClinVar PMID:16199547
- Nos3 (nitric oxide synthase 3): susceptibility, ISO PMID:18027873

Further genes annotated to more specific terms (132):
- Abcc8 (ATP binding cassette subfamily C member 8)
- Ahr (aryl hydrocarbon receptor)
- Ahsp (alpha hemoglobin stabilizing protein)
- Apln (apelin)
- Atm<em1Kyo>
- Atr (ATR checkpoint kinase)
- Axin2 (axin 2)
- Bak1 (BCL2-antagonist/killer 1)
- Bap1 (BRCA1 associated deubiquitinase 1)
- Bax (BCL2 associated X, apoptosis regulator)
- Bik (BCL2-interacting killer)
- Bmp7 (bone morphogenetic protein 7)
- Bmpr1a (bone morphogenetic protein receptor type 1A)
- Bmpr1b (bone morphogenetic protein receptor type 1B)
- Bmpr2 (bone morphogenetic protein receptor type 2)
- Braf (B-Raf proto-oncogene, serine/threonine kinase)
- C1qtnf7 (C1q and TNF related 7)
- C8h11orf65 (similar to human chromosome 11 open reading frame 65)
- Cav1 (caveolin 1)
- Cdh2 (cadherin 2)
- Cdk1 (cyclin-dependent kinase 1)
- Cenpc (centromere protein C)
- Ciao3 (cytosolic iron-sulfur assembly component 3)
- Commd8 (COMM domain containing 8)
- Cp (ceruloplasmin)
- Crb1 (crumbs cell polarity complex component 1)
- Crb1<m1>
- Creb1 (cAMP responsive element binding protein 1)
- Ctc1 (CST telomere replication complex component 1)
- Ctnna1 (catenin alpha 1)
- Ctnnd1 (catenin delta 1)
- Ctss (cathepsin S)
- Ddah1 (dimethylarginine dimethylaminohydrolase 1)
- Ddah1<em1Ywxu>
- Dhps (deoxyhypusine synthase)
- Dohh (deoxyhypusine hydroxylase)
- Eif2ak4 (eukaryotic translation initiation factor 2 alpha kinase 4)
- Eif5a (eukaryotic translation initiation factor 5A)
- Fbln2 (fibulin 2)
- Fbn1 (fibrillin 1)
- Fgf10 (fibroblast growth factor 10)
- Fhit (fragile histidine triad diadenosine triphosphatase)
- Foxf1 (forkhead box F1)
- Fto (FTO, alpha-ketoglutarate dependent dioxygenase)
- Gc (vitamin D binding protein)
- Gdf2 (growth differentiation factor 2)
- Gpx3 (glutathione peroxidase 3)
- H19 (H19 imprinted maternally expressed transcript)
- Hbb-b1 (hemoglobin, beta adult major chain)
- Hdac4 (histone deacetylase 4)
- Hesx1 (HESX homeobox 1)
- Htr1b (5-hydroxytryptamine receptor 1B)
- Ifng (interferon gamma)
- Igf1 (insulin-like growth factor 1)
- Igf1r (insulin-like growth factor 1 receptor)
- Il1rl1 (interleukin 1 receptor-like 1)
- Il2 (interleukin 2)
- Il33 (interleukin 33)
- Il6 (interleukin 6)
- Impa1 (inositol monophosphatase 1)
- Itga5 (integrin subunit alpha 5)
- Kcna5 (potassium voltage-gated channel subfamily A member 5)
- Kcnh2 (potassium voltage-gated channel subfamily H member 2)
- Kcnk3 (potassium two pore domain channel subfamily K member 3)
- Kcnn4 (potassium calcium-activated channel subfamily N member 4)
- Kcnt1 (potassium sodium-activated channel subfamily T member 1)
- Kdr (kinase insert domain receptor)
- Kmt2a (lysine methyltransferase 2A)
- Lbr (lamin B receptor)
- Lrrc8c (leucine rich repeat containing 8 VRAC subunit C)
- Map3k7 (mitogen activated protein kinase kinase kinase 7)
- Mir140 (microRNA 140)
- Mir143 (microRNA 143)
- Mir17 (microRNA 17)
- Mir200a (microRNA 200a)
- Mir221 (microRNA 221)
- Mir675 (microRNA 675)
- Mre11 (MRE11 double strand break repair nuclease)
- Msh6 (mutS homolog 6)
- Nnmt (nicotinamide N-methyltransferase)
- Notch1 (notch receptor 1)
- Notch2 (notch receptor 2)
- Notch3 (notch receptor 3)
- Park7 (Parkinsonism associated deglycase)
- Pcna (proliferating cell nuclear antigen)
- Pdcd4 (programmed cell death 4)
- Pex1 (peroxisomal biogenesis factor 1)
- Phf6 (PHD finger protein 6)
- Phip (PHIP subunit of CUL4-Ring ligase complex)
- Pik3ca (phosphatidylinositol-4,5-bisphosphate 3-kinase, catalytic subunit alpha)
- Pik3r1 (phosphoinositide-3-kinase regulatory subunit 1)
- Pik3r5 (phosphoinositide-3-kinase, regulatory subunit 5)
- Pnkp (polynucleotide kinase 3'-phosphatase)
- Pot1 (protection of telomeres 1)
- Psen1 (presenilin 1)
- Ptgdr2 (prostaglandin D2 receptor 2)
- Ptger2 (prostaglandin E receptor 2)
- Ptgir (prostaglandin I2 receptor)
- Ptgis (prostaglandin I2 synthase)
- Ptprd (protein tyrosine phosphatase, receptor type, D)
- Rarb (retinoic acid receptor, beta)
- Rcbtb1 (RCC1 and BTB domain containing protein 1)
- Rho (rhodopsin)
- Rit1 (Ras-like without CAAX 1)
- Sbds (Sbds, ribosome maturation factor)
- Selenop (selenoprotein P)
- Smad4 (SMAD family member 4)
- Smad9 (SMAD family member 9)
- Sms (spermine synthase)
- Sod2 (superoxide dismutase 2)
- Sod3 (superoxide dismutase 3)
- Sod3m1Mcwi
- Sox17 (SRY-box transcription factor 17)
- Sox18 (SRY-box transcription factor 18)
- Stn1 (STN1 subunit of CST complex)
- Tbx4 (T-box transcription factor 4)
- Tgfb1 (transforming growth factor, beta 1)
- Tgfbr1 (transforming growth factor, beta receptor 1)
- Tmem63b (transmembrane protein 63B)
- Tmem70 (transmembrane protein 70)
- Tnf (tumor necrosis factor)
- Tnfrsf12a (TNF receptor superfamily member 12A)
- Topbp1 (DNA topoisomerase II binding protein 1)
- Tpx2 (TPX2, microtubule nucleation factor)
- Trpc4 (transient receptor potential cation channel, subfamily C, member 4)
- Trpc4<Tn(sb)Tngen>
- Twist1 (twist family bHLH transcription factor 1)
- Tyr (tyrosinase)
- Vars2 (valyl-tRNA synthetase 2, mitochondrial)
- Vcam1 (vascular cell adhesion molecule 1)
- Vegfa (vascular endothelial growth factor A)
- Vim (vimentin)
